Factor: GFI1B (growth factor independent 1B transcriptional repressor)
Organism: Homo sapiens
Source: ChIP-Atlas target genes
Method: ChIP-seq peaks within 1 kb of the transcription start site, averaged over public experiments; at most 1,000 genes are listed

Genes ranked by mean peak score (1000):
ALG14, TIGAR, ACVR2A, NOS3, MOV10, SARS1, CDC42BPB, NBPF1, PI16, ARCN1, FNBP1, PATL1, TMEM237, IMPA2, YBEY, NAA16, MTRF1, H2AX, MSANTD2, H4C16, BOD1, FAM135A, IBA57, QTRT2, CCDC191,
MTRNR2L8, FBXO21, TMEM243, ID3, IL1R1, ESCO2, CIMIP4, ITSN1, RASSF4, RGMB, PPP6R1, CASC3, CRYZL1, TRIM26, CCSER2, UBTD2, ATP5F1E, MCM3AP, OSER1, SSH1, S1PR1, CAMSAP2, MRPL52, FKBP8, CCNC,
ANKRD26, FARP2, SLC7A8, MTRNR2L2, SLC26A11, SGSH, SERTAD1, WDR4, GFI1B, UBL3, FRYL, ZNF527, HDAC7, NBPF15, PPP2R1A, TBP, PSMB1, KLHL25, SKIC3, ARSK, AP1M1, HEMK2, KHDRBS1, CRTC1, DDI2,
ZBTB21, RABGAP1, SPRTN, EXOC8, DRAP1, C11orf68, SOWAHC, SEPTIN10, NUB1, PI4K2A, DBP, ABCF3, GBA1, MYPOP, VIM, COX16, SPATC1L, SLX4, THAP7, STX12, EID2B, ZNF576, IRGQ, RPL23A, RAB34,
HERPUD1, XRCC2, PTK2, THEM6, AP3B1, DNAJA3, SSNA1, ANAPC2, SHBG, CRB1, SAYSD1, WDR43, RIPOR3, C5orf34, CDC34, SDF4, B3GALT6, ZNF575, MIS18A, PRMT2, EHMT1, WWP1, SELENOT, BMPR1A, RHEX,
IFNAR1, RTL10, GNB1L, CCNG2, THOC3, ECT2, MPV17L2, IL4I1, ASNSD1, ASDURF, SMARCA2, CAST, POLA2, NPHP1, LRRC27, SGMS1, ZNF580, SDHA, CCDC127, E2F6, INTS13, FGFR1OP2, PREB, MOK, MRPL17,
SMARCA4, KDM4D, CWC15, ALDH7A1, SAFB2, SAFB, TSLIG3A, XPO5, POLH, SNRNP70, NUP214, SRRM1, SYNGR4, CLOCK, PPP1R16B, TOLLIP, RAB39A, LYSET, MOAP1, MED26, SYNJ2BP-COX16, SYNJ2BP, LUC7L2, FMC1-LUC7L2, FMC1,
FNBP1L, PKM, POLR2J3, KDM8, TSEN2, AGPAT1, TSACC, CCT3, THAP12, GVQW3, VDAC3, PTPN23, DPP8, FBXO11, SRSF10, ZNF12, ZNF503, STAT6, GRB2, IFI16, RAB35, RSRP1, MVB12A, POU2F1, CKLF-CMTM1,
CKLF, HBS1L, COPRS, RTN3, ARL17B, ARL17A, DCT, TRNAU1AP, RNF32, SMG9, NUDT15, ALKBH5, ROBO2, HYLS1, CSNK1A1, ADI1, NPRL3, DSN1, CHMP7, ACTN4, MRPL54, NOMO2, ZBTB14, SAMHD1, RANBP3,
SLC71A2, BANP, IGF2BP3, GTF3A, CC2D1B, TMEM50A, CAPZA2, TRMT2A, RANBP1, SUGP2, ARMC6, TMEM181, MLST8, ZC3H18, HACL2, FBXO31, RAD50, TMEM250, PCNX3, NOMO3, SLITRK1, TUBD1, RPS6KB1, FAM220A, EID1,
RAPGEF6, MPZL1, POLD3, POFUT2, STK32C, OCIAD1, BRK1, ZBTB17, TMEM175, GAK, DNAJB5, RAD23A, STK17B, DAGLB, KCTD13, ATP6V1F, NOMO1, MAN1B1, PPP1CB, SH3YL1, ACP1, HINFP, HMGA2, ATP13A3, HSF1,
CASP2, DHDDS, SRSF1, PGAM1, ACAD9, SPNS1, RRP1, FBXO33, APC, WIPI2, INTS7, DTL, ALAS1, SAT2, TRMO, ANK1, GATD3B, GATD3, SLC38A12, NAT9, TIA1, SNAP47, MYL5, JMJD4, ATP5ME,
RABIF, PRELID3B, MCOLN1, RAD21, SPPL2B, LSM7, SMIM11B, SMIM11, ATP6V0E2, DYNC2I1, STARD10, PLD3, C19orf47, ANO10, ABHD5, HEATR5B, GPATCH11, BLOC1S4, ABCA3, RPS29, PLXNA2, SCAPER, TLNRD1, TRIM38, TAX1BP3,
EMC6, CAPN10, TMED4, DFFB, CEP104, SWI5, GOLGA2, ZNF664-RFLNA, ZNF664, CCDC92, KIFAP3, SLC35B3, PPP2CA, PHF12, TTC3, PIGP, NR2C2AP, XRCC5, HBP1, SPRING1, RNFT2, TDP2, ACOT13, EIF3K, INO80C,
BOP1, RBM17, SEPSECS, NUP107, HNRNPH1, HNRNPD, CRKL, SPOP, ARPC1A, RAB3GAP2, NDUFS7, USP10, CCNT2, TCF19, CCHCR1, SAE1, MAP1LC3B, MARS2, PCMTD2, TRIM72, PARK7, SPG7, RALGAPB, CSDE1, MYCBP,
SPDYE14, SPDYE10, MKNK1, CENPBD1P, SUMF2, NUDT9, PUSL1, ACAP3, HP1BP3, GDF5, NOL3, CDT1, RAPH1, GPR65, FBXW5, C8G, RMND1, DCPH1, RBM12B, PDRG1, OARD1, NFYA, ARMC5, RAD23B, CXorf38,
ZC3H3, MAP4K1, EIF5A, TMEM43, POLR3B, CHCHD4, MRS2, RIOK2, LRATD2, TRIT1, KHSRP, CYRIB, ZNF559-ZNF177, ZNF559, MRGPRX2, MOCS2, GARIN5A, EMC10, HEMK1, NCAPD2, MRPL51, ARHGAP45, FADD, ATP5PO, EIF3E,
PTTG1IP, SIGLECL1, PPP1R11, SCO2, TOMM20, PABIR1, B3GALNT2, PPA1, ZNF583, FAM24B, TM4SF19, LMNB1, PFKM, LIAT1, EIF2S2, ZNF521, RAB23, NCOA4, LONP1, H4C4, CATSPERD, C1orf74, ERMAP, LENG8, SPAST,
ZC3H14, TBC1D7-LOC100130357, TBC1D7, DLGAP4, UPF2, CHD1, PAXBP1, SMG7, SLC15A3, ITFG2, ASCC1, ANAPC16, BRMS1, TIGD5, POMT1, EEF1D, SH3BGR, LCA5L, COX6A1, NELFCD, GMCL1, HLCS, VPS4B, MTHFSD, FADS2,
GPATCH8, EID2, VPS26B, NCAPD3, TOP6BL, TBC1D5, NOB1, HNRNPL, NFX1, ZNF473, VRK3, RPP38, TCAIM, MORC3, DAD1, POLR2J, RETREG2, CNPPD1, SNAP29, PSAP, PI4KA, RAB12, IPO11, C10orf88, TMEM106B,
FAM120B, PARD6B, TBCA, RNF149, RAB18, COX18, SCAF11, NUP62, BST2, BSG, ATF5, CISD1, BNIP3, WDR73, MLX, GPATCH4, ZNF248, NADK, COP1, NAGK, PFDN1, PITPNB, RABEP2, ADAM10, ACYP2,
TMX1, OSCAR, NDUFA3, PIAS4, DAZAP1, ZC3H8, PAM16, RBM7, C11orf71, MTCH2, PPM1F, NAPG, NUP50, FBXO5, MORF4L1, NAMPT, MTIF2, ZNF652, NGLY1, MAPKAPK5, ERV3-1-ZNF117, ERV3-1, UBXN7, RAB1B, PDE8A,
NDUFA8, MORN5, U2AF2, UQCR11, FBXO42, SELENOI, GTF2E2, ASB8, ADGRF3, XPO7, RTBDN, FIP1L1, TMEM63B, MRPL14, ARMC2, HNRNPM, DEDD2, UTP18, MBTD1, GET1, PTPN2, FAM222B, SECISBP2, HNRNPA1, CBX5,
RPL13A, RNF166, CTU2, TRIM28, RIOX2, TSR3, TRAM1L1, TENT4A, PUM2, GNPTG, ERCC6, RFXANK, BORCS8, TM9SF2, MEX3B, MAP2K7, POP7, TRMT61B, USP16, SPRY4, NAT10, XRCC1, WDR74, VARS2, SRCAP,
LOC730183, SENP8, MYO9A, HEXIM1, RAB5IF, RAD18, NPM1, FEM1C, SDHB, MAP2K6, KDM3A, IQCC, SLC60A2, CTBP1, ATAD3A, OXSM, AKT2, UPF1, CAMSAP1, DHX34, IDI1, HSP90AA1, DNAJB6, APPL2, SYS1,
ZNF526, ZNHIT1, PLOD3, KATNIP, GTF3C1, SEC14L1, SLC25A39, MSH5, RPL36, CCDC93, PRKRIP1, IMMT, ATXN7L2, NIPA2, ARHGAP29, PCMT1, DNA2, ZNF546, PKD2L2, FXR2, SOX5, MINK1, MIER1, GOLGA1, YIPF5,
UXS1, KCTD16, POLM, ELOF1, SMYD3, NATD1, MTRES1, MCUR1, EXOG, WDPCP, MDH1, CLN8, AMZ2, SPDL1, SIX5, STK38, ANG, NDUFV3, MAP3K2, BBS2, PSPC1, EEF1AKMT1, SEC16A, C9orf163, SPECC1L,
MCRIP1, LYPLAL1, POLR3E, UBE2B, CDKL3, SLC2A11, ALG8, ATP6V1G1, MTHFD1, FBRS, RSU1, EIPR1, KIF22, MTRFR, TRPC4AP, TBC1D4, DNAI4, KIF1B, EZH1, SNRK, GTF2H5, GEMIN2, AURKAIP1, CHMP3, SBNO1,
POLN, KANK1, HAUS3, GGPS1, ARID4B, PLCE1, CLPX, SPEN, LDHA, CAPNS1, RAB14, GSN, PWWP2A, ENTPD6, ZNG1E, ZNG1C, NDUFAF4, KLHL32, HINT1, HGS, ARL16, DST, BSN, TMEM116, ERP29,
RBM42, SMAP2, SIRT5, DIP2A, TRIM16L, TFG, NTPCR, SDR39U1, SETD4, RBBP8, AMACR, ZWINT, AKAP8, LINS1, CENPS-CORT, CENPS, ASB7, AATF, ZBTB32, TSSC4, CHMP2A, DHX9, MRPL45, NRF1, TIMM13,
ZNG1F, NANP, TIMM21, FBXO15, SLC39A6, SIRT4, CCDC12, ZNF84, ZFP91, UQCC2, LPXN, CYP4V2, STIM2, ADPGK, GFOD2, ZFP69B, SYNE2, CCNI, OPA1, FAF2, NUDCD2, HMMR, CCDC86, SQLE, CIZ1,
ELP6, BLOC1S2, MPHOSPH6, CEP20, DDX11, KIF3A, CTSO, ATP6V1C1, PGLS, GPAA1, FBXL5, KLHL27, ARHGAP39, EXOSC5, BCKDHA, CLPTM1L, SAMTOR, ZFYVE16, TCF25, AFG2B, GATM, ZBTB4, SCAP, POLR2A, STARD6,
C18orf54, RRP1B, NOC4L, HSF2BP, DDX51, ZMYM4, SENP3, PPM1D, CWC25, ADGRL1, KATNA1, GDPD1, EIF2D, BRWD1, POMGNT2, GTPBP10, ATG7, VSTM2L, GNPAT, FSAF1, MIB2, RPL26L1, RWDD1, GORAB, C6orf136,
VPS13C, SMAD4, RAB4A, MSL2, SUPT3H, SMARCC1, EPS15L1, SLC35F5, C15orf40, TIGD6, TBC1D10B, PLEKHA8, MYL11, HMGXB3, PPIP5K2, PGP, GIN1, MTPN, LUZP6, UBR4, PSENEN, LRRC32, MBTPS1, POT1, TNFAIP8,
SMARCD2, CYCS, TMEM170B, PLS1, MGA, HASPIN, DAPK1, UQCRB, ZNF684, SPATS2L, NT5C2, GZF1, CDC7, MEMO1, HSDL2, CGB7, TARS1, PFN4, OTUD6B, FAM228B, FBLIM1, NAPA, CDK11A, TAF4B, RCC1,
POLR2J2, H2BC15, H2AC15, RHPN1, SBDS, MSRA, PSMA2, MRPL32, UBE4A, SPIN1, PWP1, PDCD2L, TMX3, SMIM14, LGMN, CCDC102B, TMEM109, RCAN2, PSMA4, CCDC88C, RNF7, DISP2, CASTOR2, ANGPT1, FCRLA,
MBD3, APBA3, HERC4, UBA52, SGO1, NRXN3, CREM, TCTA, RHOA, H3C6, TIMELESS, NUP153, MYCBP2, DYRK1B, FCHO2, ZNF638, WDR62, THAP8, SVBP, CDK11B, TXNL1, EDEM2, CEP250, H4C8, FBL,
ZC3H15, TAF12, GET1-SH3BGR, GPR137, BUB1, BRD2, SPATA1, GNG5, RPL5, PIK3C2A, PGRMC2, SLC33A1, KDM2A, BNIP3L, ATG5, SMC6, SEPTIN2, HDLBP, GEN1, ZFP14, C15orf61, ZNF865, ZNF322, SYCE2, SMPD4,
MZT2B, TMEM106C, CCDC167, ZBED4, SPATA4, RAN, EIF2S1, CANT1, ATP6V1D, TRIM37, TM2D3, RSL1D1, POLG, DUSP22, ZSCAN5A, MRPL34, MCRS1, HM13, ERCC2, WDR5B, UQCC5, SMAD2, RABL6, HEXIM2, VPS45,
MPC2, MCMBP, DCAF6, WASHC5, SAP18, NSMCE2, TFB2M, GOPC, CNST, NXF1, OTULIN, AFTPH, ATG16L2, STAU1, INTS2, DZIP3, CIP2A, CTTNBP2, SENP2, MRPS18C, HELQ, SDCCAG8, PAPOLA, CEP170, EIF1
